extracellular
Homo sapiens, Harmonizome dataset Phosphosite Textmining Biological Term Annotations

The space external to the outermost structure of a cell. For cells without external protective or external encapsulating structures this refers to space outside of the plasma membrane. This term covers the host cell environment outside an intracellular parasite. (Gene Ontology, GO_0005576)

Set type: biological term
Association: protein-biological term associations by occurrence of biological term in abstracts of publications describing phosphosite on protein
Measurement: association by text-mining

Genes (588):
SNAI1, MORC2, HNRNPA1, MZF1, CDK6, HSPB1, KCND2, LCP2, KCNK2, BRCA1, LAT, CAV2, TEK, CRYAA, STMN2, MYL9, MDM2, GRIA1, RASGRF1, TAB1, CDC25C, PEAR1, SH3GL1, CCND1, WASF2,
SIRPA, PEA15, FPR1, RBL2, TRPV6, PEAK1, PKN1, SIGLEC10, PTPN3, CASR, MAPK15, NOS3, PRKCQ, BCL2L11, IL21R, ACP1, ADRB3, KRT17, PKD2, DLX3, CDK4, SERPINF1, CREM, HDAC5, FSCN1,
ARHGAP35, MAP2K5, DAPK1, F3, SH3PXD2B, NUP153, C5AR1, SREBF2, HRAS, MKNK2, CDH2, GLI1, SP1, NR0B2, RAF1, CD79A, EEF2K, CTNNB1, NDRG1, CASP9, ITGB2, MUC1, STK11, KRT8, GATA4,
FLNA, WASF3, GMFB, PAPOLA, CNN3, STK4, PTPN1, DTNB, LRP1, STAT6, CACNB1, CAV1, GRIN1, SSTR2, BCL2, BAD, CD6, LMTK1, CD36, BAK1, PPP2R5B, MAPK14, AQP2, ELK1, SPRED1,
FGF2, PARD6A, MAPK6, FGFR1, TP53, FPR2, NFKBIA, EZR, HNRNPK, LIMA1, STXBP3, CIC, PARD3, ESR1, MAP3K8, NR4A1, GATA1, GTF2I, MYL12B, BMPR2, PTPRR, GLRA3, MAPKAPK2, NUMB, ADAM17,
RTN4, TRPV1, CD34, SPRY2, LPXN, NFATC4, H2BC3, EWSR1, KSR1, CENPE, PTPN7, CDK7, MRTFA, CAMK2A, SPN, STMN1, BCR, PTPN11, KDR, PRL, KCNK18, PRKCB, WASF1, SLC4A1, ARRB1,
DLG2, ANXA2, SPI1, SLC38A3, P2RX2, PTK2, MAPT, ELK3, HSF1, DUSP6, H2AX, CD22, SGK1, NDEL1, PARVA, CD84, ERBB2, APP, NFKBIB, RAC1, SLC1A2, NEUROG1, MME, LAIR1, BRAF,
CAD, KHSRP, CDCP1, DAB1, RELA, GOLGA2, PRKCD, AGTR1, CEBPA, PXN, PKN2, CHEK2, CACNA1B, TIAM1, H3C1, PRKAA1, ADRB2, MARCKS, APBB2, EPHA2, PIP5K1C, BAG6, MAP3K4, BRSK2, ENG,
BAZ1B, PEBP1, RUNX1, PRKRA, FOSL2, FOXP3, AMOTL2, CD300LB, PLN, EPHB2, DOK1, LIMK1, RORA, CFL1, SLAMF1, CRYAB, PCYT1A, RPS3, RPS6KB1, RACK1, LEPR, COL17A1, EP300, SLC1A1, PDPK1,
BLNK, EEF2, CD3G, PROS1, CSF2RB, KCNJ11, HPSE, CEACAM1, RPS6KA3, RDX, RYR2, RBM17, SLITRK1, SCN5A, CREBBP, PTPN5, KCNA4, CSNK2A1, TRPV4, H3-3A, BCAR1, ATM, HNF4A, NR3C1, GRB7,
HAS2, HSPB6, SERPINB5, ENPP2, GAREM1, CREB1, SDC4, PRKCE, PRKCI, PLCB1, PDGFRA, ATP6V1A, SHC1, EIF2S1, CDC25B, MERTK, CIITA, BAG2, STK3, BMF, PTRH2, PDE4C, ABL1, PDX1, HBEGF,
FOXO1, GRM1, CSPG4, HSPB8, CDK1, CAMK2B, MAP1B, ASIC2, STYK1, NR5A1, FYN, DIAPH1, RASGRF2, PTPRT, NTSR2, PPP2CA, CDH13, NTRK1, CD28, EIF2AK2, RXRA, SPHK1, TJP1, RPS6KA5, KSR2,
GRK2, SPHK2, TTN, MSN, STAT4, SH3BP5, PAG1, PPP1R1A, KIT, RGS7, RRAS, JUND, FXYD1, EXOC7, KRT18, MBP, CTNNA1, FGD1, EIF4EBP1, IRS1, MYC, CARM1, NHERF1, FOXO3, BDKRB2,
KIRREL1, PRKCZ, CDC25A, PLCG1, CTTN, MAP2, PAK2, ACACA, RGS13, MGP, ATP1A1, CILK1, CHUK, RANBP3, KHDRBS1, SRC, AKT1, SMAD3, STAT3, LIFR, TRIP10, CAPN2, RARB, ATF2, CHRM2,
DUSP1, SOX9, ARAF, PKD1, YAP1, CEBPB, ETV1, SPSB1, CA9, NTRK2, APLP1, SMAD4, LCK, SLC3A2, OSTF1, CSF3R, KALRN, MAPRE3, ENPP1, MAPK7, CDKN1B, MAPK9, ITGB1, MAPK1, DUSP16,
IGF1R, POLR2A, VASP, SIK1, GIT1, MUSK, EPHB1, HAVCR2, LILRB2, SCNN1B, WWOX, RNF2, NPHS1, MAP3K3, FTH1, PRKAA2, JUN, MAP2K1, NCOA2, LGALS3, MAPK8, ARAP3, CD44, NUP50, MCL1,
RPS6KB2, MEGF10, PTK2B, HMGB1, RRM2, NFAT5, LIME1, PDGFRB, TRPV5, SLC9A3, GJA1, FOS, ITGA3, MITF, CALD1, SH2D3A, SLC6A1, TBC1D4, TLR4, STAT1, TAL1, BMX, FOXA2, ACTN4, PLD1,
DAG1, RRN3, CACNA1C, DRD4, TAOK2, LY9, YWHAB, STAT5B, SDCBP, BRSK1, MEF2D, MAPK8IP3, XBP1, AKT1S1, PPARG, CRKL, MBD4, NFKB1, VTN, PGR, RB1, PPP1R1B, KAT5, CLEC12B, STIM1,
MAP2K4, SYN1, NPR1, PRKD1, TNFRSF1A, PTPRA, MMP14, SP3, GAB1, P2RY1, AXL, MTOR, GSK3B, P2RX3, GORASP1, UTRN, JAK1, PLA2G4A, ACE, H3-3B, INSR, TH, RUNX2, DSPP, SLC9A1,
PLCG2, MAPK4, PPP1R12A, MYOCD, RALA, STK17B, CLDN4, ZFP36, RPS6KA2, MST1R, VIM, MAPKAPK5, PLD2, RGS16, FLT1, FCRL3, LIPE, PAK1, FLT3, ILK, SH3PXD2A, MEF2A, FGFR2, TPM1, GRIN2A,
JAK2, NR2C1, GRB10, FLT4, GAP43, SMURF1, RPS6, RPS6KA1, NOS2, MAP2K2, CD300LF, MAPK3, PARP1, AKAP12, DBNL, MAPKAPK3, TGFBR1, WASL, LASP1, PIKFYVE, TTK, NOX5, PTPN12, RARA, VCL,
CBL, DDR1, MAFA, ITK, IKBKB, RET, STAT5A, SPP1, PDE4D, ETV6, MED1, ALOX5, PPP1CA, CHEK1, NOXA1, EGFR, SMAD2, CRK, RGS19, ITGB3, CSF1R, MET, CDCA5, DLC1, GRB2,
PPP1R14A, TSC2, ARHGAP31, MAP2K7, ATF1, GABPA, L1CAM, ACTN1, CDKN1A, CRMP1, CDT1, ZAP70, SCNN1G, APLP2, EPHA4, PRKCA, ABI1, GRIA2, TWIST1, ITGAM, ASAP3, SORBS3, CDK5, CTLA4, RPS6KA4,
PNPLA8, PA2G4, AQP4, STAR, EIF4B, AQP5, S100A11, PDE4B, GSK3A, OCLN, PSEN2, SREBF1, ITPR1
